Organism: Homo sapiens
Source: miEAA, miRWalk GO mature

microRNAs (7):
hsa-miR-30a-5p, hsa-mir-1258, hsa-miR-103a-3p, hsa-miR-155-5p, hsa-miR-335-5p, hsa-miR-1258, hsa-miR-26a-5p

microRNA set: GO0045545 syndecan binding
